Transcription factor: CPXCR1 (CPX chromosome region candidate 1)
Species: Homo sapiens
Database: ChEA3 tissue library, innate immunity
Content: genes co-expressed with the factor in samples of this tissue

Co-expressed genes (300):
RP11-774G5.1 ELOCP11 ELOCP16 RP11-1030E3.2 MTCO1P44 RP4-663N10.3 SNRPGP13 KRTAP9-3 RP11-359P18.1 RP11-208C17.4 RBMY2JP RP11-373A6.1 RPS29P13 TTTY25P GU182357.6 RP11-373D7.1 POU5F1P2 RP1-276J11.3 RP11-266I3.8 KRTAP20-4 MTND4LP20 PRAMEF6 RP11-132E11.4 AC135999.2 AC134915.1
RP11-296L20.1 KB-1582A10.2 VTA1P1 OR5P3 RP11-61D1.2 RP11-204E4.4 NDUFA5P7 IGHV8-51-1 RP11-56O18.1 OR2G2 TPMTP3 SERBP1P2 OR4A1P OR51G2 MTATP6P13 RNASE12 RP11-432M8.1 IGFL1P2 RARRES2P5 SLC6A21P RP11-162D9.1 RPL31P40 ATP5MC1P8 AC005040.3 CDY3P
MOB1AP2 AMZ2P2 RP11-235G24.2 RP11-12N13.1 AC006326.3 RP11-1325J9.1 MTCYBP12 RP11-144A16.3 ELK2BP CTA-444M12.3 VDAC1P4 VN1R53P OR10D3 OR10R2 OR4A18P TP53TG3 RP5-1193P9.4 AC073091.2 DUTP5 RP11-529J17.1 OR7A11P DEFT1P LSM6P2 ZDHHC20P2 ARAFP2
OR4C49P MTND6P12 OR13C4 CTD-2206N4.1 MTCO3P30 SPPL2C CDC27P2 DEFB115 HMGB3P15 DAZ1 OR8J3 MTND5P7 RPL7P37 RP11-242C24.3 RP13-313G19.2 OR10H3 TMEM207 RP5-944M2.4 RP11-804M7.2 AC103563.3 RP11-69A21.2 RP11-563H6.1 AC092066.6 RPL32P35 RBMY1D
RP11-62L10.1 RP13-228J13.9 OR11M1P AC002069.6 MTND6P17 OR12D1 CH17-164J11.1 OR2AF1P DEFB130A RP11-1236K1.1 GCNT1P2 KRTAP9-7 OR52A5 RBMY2HP USP17L13 TRIM51CP HMGN2P22 PNLIPRP2 RBMY2WP OR4R1P GXYLT1P2 RP11-235D19.2 OR7A15P KYNUP1 OR6C7P
RP11-85D18.1 OR51I2 RP11-776A13.2 AC016909.2 RPL31P12 RP11-223J15.2 TRMT112P2 USP17L21 MTND6P6 RP11-94P11.3 TRIM64B RP11-639F1.1 GS1-44D20.1 DNAAF11P1 RP11-35D5.4 YPEL5P1 RP11-468N14.5 NFU1P1 USP17L9P OR4F6 CXorf66 RP11-506B6.5 RPS27P5 USP9YP30 OR52E1
RP11-429O2.1 CDY2B NANOGP3 CYCSP44 RP11-468N14.12 RP11-73B2.3 SPANXB1 MTND6P15 RP11-2G1.2 OR5H2 GIP RP11-1081L13.5 HMGN1P4 RP11-769N22.2 RP11-472E5.3 WI2-2373I1.1 FTH1P9 BNIP3P32 RP11-107P7.1 OR2A12 RP11-505O17.1 RP11-336F14.1 SLCO1B3 GPRC6A HNRNPA3P5
RP11-460B17.1 RP11-1217F2.18 OR5D16 VN1R87P RP11-747I9.1 RP11-163O19.16 ATP5PBP4 RP3-359N14.1 RP11-478B9.2 GXYLT1P1 OR5AL1 DEFB107A KRTAP7-1 GS1-69O6.1 ANKRD26P2 RP11-529P9.1 RP11-483E23.2 BUD31P1 AC012493.1 RP13-492C18.2 RP11-55C6.1 RPS20P35 POTEB2 RP11-317P15.6 MED28P2
LARP1BP3 MRPS5P4 SLC5A4P1 UBE2V1P12 SEPHS1P7 RP11-407A16.8 ARSDP1 RPS23P8 RPL6P27 RPL13AP5 DEFB107B NRGN RP11-603B24.6 RP11-56L13.4 RAC1P6 UGT1A8 RPL17P12 CD8B2 PRAMEF5 COL11A2P1 RP11-163O19.10 CTD-2538G9.3 MAGEB4 UBL5P3 MTND4P11
RP11-813B8.2 RPL39P29 RP11-75A5.1 MED15P3 RP11-390K5.1 UBL5P1 MTND2P5 RP11-131J4.12 ARAFP1 RP11-548K12.5 RP11-95P2.4 GAS2L1P2 RPS20P2 RP11-69L16.6 AC005609.2 RP11-1396O13.13 TRAV37 GRAMD4P5 ADH5P3 URAD MTND5P41 AC104131.1 MRGPRX1 ZNF736P3Y GAPDHP57
OR5BR1P CDC50B RP11-492L8.1 ATP6V1B1 CTD-2335O3.2 CBX1P3 RP11-1042B17.4 LCE2D RNF113B PRDX3P3 KRT8P19 RP11-761N21.2 NEFHP1 OR4N3P FOXE1 RP11-554L12.2 RPL36P20 RP11-219H23.1 RP11-463M14.1 LPA RP4-753D5.3 AP000867.14 RP11-228G3.1 UBE2Q2P10 OR4C3
AC109829.1 RP5-1128N12.2 RP11-433B3.1 PGR BMP8B RP11-536C10.19 PRAMEF29P BCAS2P3 HMGB1P21 LL0XNC01-116E7.5 USP9YP29 RP11-548K12.8 MTND1P18 AC005178.1 RP3-407E4.2 FAM197Y2 RP11-697E23.1 EEF1DP7 OR10T1P AC107399.1 TEX47 KB-1683C8.1 RP11-392L5.2 C18orf63 RPL39P3
